Organism: Homo sapiens
Source: Harmonizome dataset Reactome Pathways 2024
Set type: pathway
Association: protein-pathway associations from curated pathways
Measurement: association by literature curation

Genes (43):
RND2, MUC13, CAV1, RBMX, DST, VANGL2, NUDC, PIK3R1, SCRIB, CKAP4, PTPN13, TXNL1, VANGL1, LRRC1, TNFAIP1, EPHA2, ARHGAP35, LEMD3, DSG1, KTN1, FRS3, PKP4, SACK1B, FRS2, KIF14,
PIK3R2, PRAG1, BLTP3B, ARHGAP1, DLG5, FNBP1, ANKRD26, ALDH3A2, KIDINS220, UBXN11, WDR6, DEPDC1B, GOLGA3, TFRC, KCTD13, NISCH, PLXND1, ARHGAP5

Gene set: RND2 GTPase cycle
Link: https://reactome.org/PathwayBrowser/#/R-HSA-9696270
